Organism: Homo sapiens
Source: miEAA, NPInter mature

microRNAs (122):
hsa-miR-1-3p hsa-miR-101-3p hsa-miR-103a-2-5p hsa-miR-106a-3p hsa-miR-106b-3p hsa-miR-107 hsa-miR-1197 hsa-miR-124-3p hsa-miR-1248 hsa-miR-1252-5p hsa-miR-125b-2-3p hsa-miR-1267 hsa-miR-1278 hsa-miR-130a-3p hsa-miR-132-3p hsa-miR-1322 hsa-miR-138-1-3p hsa-miR-142-3p hsa-miR-144-3p hsa-miR-148a-3p hsa-miR-148b-3p hsa-miR-15a-3p hsa-miR-15b-3p hsa-miR-16-1-3p hsa-miR-17-3p
hsa-miR-181a-3p hsa-miR-181b-5p hsa-miR-181c-3p hsa-miR-181d-5p hsa-miR-186-3p hsa-miR-194-5p hsa-miR-195-3p hsa-miR-19b-2-5p hsa-miR-2054 hsa-miR-206 hsa-miR-20a-3p hsa-miR-20b-3p hsa-miR-2115-3p hsa-miR-212-3p hsa-miR-214-3p hsa-miR-219a-2-3p hsa-miR-223-3p hsa-miR-2278 hsa-miR-23a-3p hsa-miR-23b-3p hsa-miR-23c hsa-miR-24-2-5p hsa-miR-26a-1-3p hsa-miR-26a-2-3p hsa-miR-27b-3p
hsa-miR-29a-3p hsa-miR-301a-3p hsa-miR-301b-3p hsa-miR-30a-3p hsa-miR-30d-3p hsa-miR-30e-3p hsa-miR-3120-3p hsa-miR-3121-3p hsa-miR-3125 hsa-miR-3133 hsa-miR-3145-3p hsa-miR-3163 hsa-miR-329-3p hsa-miR-340-3p hsa-miR-34c-3p hsa-miR-362-3p hsa-miR-369-3p hsa-miR-374a-3p hsa-miR-374b-3p hsa-miR-374c-5p hsa-miR-375-3p hsa-miR-377-3p hsa-miR-421 hsa-miR-424-3p hsa-miR-4262
hsa-miR-4267 hsa-miR-4272 hsa-miR-4307 hsa-miR-452-3p hsa-miR-454-3p hsa-miR-466 hsa-miR-486-3p hsa-miR-488-3p hsa-miR-494-3p hsa-miR-496 hsa-miR-497-3p hsa-miR-514a-3p hsa-miR-514b-3p hsa-miR-519a-3p hsa-miR-519b-3p hsa-miR-519c-3p hsa-miR-519d-3p hsa-miR-520g-3p hsa-miR-520h hsa-miR-526b-3p hsa-miR-542-3p hsa-miR-543 hsa-miR-545-3p hsa-miR-548c-3p hsa-miR-548o-3p
hsa-miR-548p hsa-miR-551b-3p hsa-miR-5590-3p hsa-miR-568 hsa-miR-570-3p hsa-miR-579-3p hsa-miR-582-3p hsa-miR-591 hsa-miR-603 hsa-miR-613 hsa-miR-633 hsa-miR-646 hsa-miR-649 hsa-miR-653-5p hsa-miR-655-3p hsa-miR-656-3p hsa-miR-6838-5p hsa-miR-761 hsa-miR-764 hsa-miR-769-3p hsa-miR-93-3p hsa-miR-935

microRNA set: TBC1D9
